Organism: Gallus gallus
Source: miRDB v6.0
Method: targets predicted by MirTarget, scored from 50 to 100; a score above 80 is most likely real

Predicted targets, score 80 to 90 (17):
ABHD3, ABI1, ATG3, C4ORF19, COL11A1, CPT1A, DAB2IP, FAM162B, FN3KRP, LRRTM2, LRRTM3, MTDH, PELO, RNF141, SMARCA1, TINAG, YTHDF3

Predicted targets, score 90 to 100 (10):
UCKL1, LGI1, DHX15, ERI1, RBPJ, CMTM3, PPID, ALDH1A3, PDE4D, CCR5

Transcript models since retired from RefSeq, score 80 or more (17):
- XM_015288603
- XM_015284831
- XM_015277592
- XM_015293618
- XM_015292547
- XM_015277074
- XM_004939768
- XM_015283534
- XM_015288602
- XM_004935236
- XM_015286795
- XM_015288097
- XM_015286513
- XM_015281502
- XM_004935235
- XM_004936544
- XM_004937253

microRNA: gga-miR-1591-3p
